Compound: PAT-1251
Species: Homo sapiens
Database: Probes & Drugs

Targets (5):
- LOXL2 (lysyl oxidase like 2): inhibitor; covalent; biochemical pActivity 7.0; cellular pActivity 7.06; drug target
- LOX (lysyl oxidase): cellular pActivity 4.46
- MAOB (monoamine oxidase B): covalent
- MAOA (monoamine oxidase A): covalent
- LOXL3 (lysyl oxidase like 3): biochemical pActivity 5.86
